Organism: Sus scrofa
Source: Gene Ontology annotations
Aspect: molecular function
Evidence codes: IEA electronic annotation

Genes annotated directly (1):
- CYP51A1 (cytochrome P450 family 51 subfamily A member 1): enables, IEA

GO term: sterol 14-demethylase activity
Catalysis of the reaction: a 14alpha-methyl steroid + 3 O2 + 3 reduced [NADPH-hemoprotein reductase] = a delta14 steroid + formate + 4 H+ + 4 H2O + 3 oxidized [NADPH-hemoprotein reductase].
Identifier: GO:0008398
Parent terms: is a oxidoreductase activity, acting on paired donors, with incorporation or reduction of molecular oxygen, reduced flavin or flavoprotein as one donor, and incorporation of one atom of oxygen; is a demethylase activity
